Organism: Homo sapiens
Source: Enrichr library BioPlanet 2019
Set type: genes taking part in a curated pathway
Resource: https://tripod.nih.gov/bioplanet/

Genes (34):
CCL8, CCL17, DNTT, UBC, CXCL10, CCL22, RAG2, IL24, TRAF3, JUN, CDKN2D, CXCL8, IL2, IL3, CD19, RAG1, GSTA2, CCL19, FASTK, FCER2, RBBP4, CXCL12, CXCL3, CXCL11, CCL13,
CXCL1, CDK18, CASP10, CXCL2, BRAF, CCL16, CXCL5, LITAF, PPBP

Gene set: Interleukin-7 interactions in immune response
